microRNA set: SUGCT
Species: Homo sapiens
Database: miEAA, miRTarBase mature

microRNAs (1):
hsa-miR-26b-5p
